positive regulation of translational fidelity
Escherichia coli K-12, Gene Ontology annotations

Any process that increases the ability of the translational apparatus to interpret the genetic code.

Identifier: GO:0045903
Synonyms: up regulation of translational fidelity; up-regulation of translational fidelity; upregulation of translational fidelity
Parent terms: is a regulation of translational fidelity; is a positive regulation of translation
Aspect: biological process
Evidence codes: IDA direct assay; IMP mutant phenotype

Genes annotated directly (2):
- valS (valine--tRNA ligase): acts upstream of or within, IMP PMID:11313495
- yeaK (mischarged aminoacyl-tRNA deacylase): acts upstream of or within, IMP PMID:25918376 | involved in, IDA PMID:25918376
